# Duane anomaly mental retardation

Organism: Homo sapiens
Source: Enrichr library Rare Diseases AutoRIF ARCHS4 Predictions
Set type: genes associated with a disease
Resource: https://amp.pharm.mssm.edu/geneshot/

Genes (200):
INTU, CEP350, ARIH1, PCDHA4, ATXN3, CHD7, FAM241A, NF1, NOVA2, STRBP, ALMS1, TRIM72, MPDZ, ARK2C, WTIP, SNX13, PRDM5, MYEF2, KPNA5, SLC1A6, TBC1D8B, VANGL2, SYNE2, YLPM1, TJP1,
ARHGAP5, TOR1AIP2, CEP97, ZNF714, FBXO30, ZMYM2, FRK, ZNF519, UBR5, E2F5, CBX5, HACD3, UBXN7, ZNF814, THUMPD1, RPAP2, USP37, RANBP2, PHIP, ZBTB8A, AGO3, TAOK1, FGF13, XPNPEP3, PTPRG,
KMT2A, LRIG2, MMS22L, TIGD1, MBD5, ZBTB37, MACF1, SMAD2, TMEM41B, TNRC6A, ASTN2, SHPRH, NUBPL, USP46, ZNF264, EPB41L5, RIF1, ZNF493, KDM5B, SHISA9, ZNF471, ZNF578, GAN, EIF4E, FTO,
DPPA4, FUBP1, RGPD6, FANCD2, DPY19L3, FGD4, BLOC1S6, SCAI, CEP76, FSIP2, ORC4, EXOSC6, SALL2, EPB41L4A, NIPBL, DDX6, VPS13B, TRIM33, FXR1, ZNF8, CECR2, ZNF326, AGO1, ADGRL2, FZD3,
DNAJC10, MCF2L2, LARGE1, RANBP17, GRID2, REV3L, PARD6B, POU2F1, ZNF793, MIPOL1, NHLRC2, CDKL5, ZNF431, CEP112, WDFY3, SCRG1, KIAA1328, RBM28, ZNF121, ZNF891, ZNF100, LCLAT1, ZNF532, ZC3H14, G2E3,
ZNF587, TMEM212, ZBTB8B, KANSL1L, CCDC122, GPR63, PCM1, XRCC2, CHD6, CPLANE1, ATRX, ARID2, SRGAP1, ZNF621, BMPR1A, QSER1, MDM4, UGGT2, CALB1, ZNF483, ATP9B, MPV17L, ZNF462, DNMT3A, PTPN13,
LRRN1, RP11-307A17.2, TRIM24, HELLS, UBN2, SKIDA1, ASB3, DNAL1, INPP5F, MRPL42, CCDC14, ARID1B, RO60, POGZ, ARHGEF10, GJC1, AFDN, MGA, MYH10, DIPK2A, PIK3C2A, PLEKHA5, SPATA6L, PDS5B, PCP4,
STXBP4, ZNF445, PTBP2, WDPCP, SBF2, DGKH, ZBTB10, DHX36, ARFGEF1, PLAG1, STRN3, ENAH, TET1, C17orf75, GSTO2, JMJD1C, TMEM106B, ARHGAP28, TRPC3, ADAMTSL3, ACVR2B, PIAS2, NAA15, MIB1, LRP6
